Compounds and their targets, Probes & Drugs
Organism: Homo sapiens
Each line gives the genes, then the name.

AMPC (biochemical pActivity 6.15); POLB (biochemical pActivity 4.75); ALOX15 (biochemical pActivity 4.4) -> WAY-643590
AMPC (biochemical pActivity 6.15); RAB9A (biochemical pActivity 5.55) -> PD230516
AMPC (biochemical pActivity 6.15); TSHR (biochemical pActivity 5.4) -> PD231235
AMPC (biochemical pActivity 6.2) -> IOXAGLIC ACID
AMPC (biochemical pActivity 6.2) -> Fonturacetam
AMPC (biochemical pActivity 6.2) -> PICROTOXININ
AMPC (biochemical pActivity 6.2) -> WAY-348088
AMPC (biochemical pActivity 6.2) -> ML181 Analog
AMPC (biochemical pActivity 6.2) -> ML231 Analog
AMPC (biochemical pActivity 6.2) -> PD061353
AMPC (biochemical pActivity 6.2) -> L-tartaric acid
AMPC (biochemical pActivity 6.2) -> WAY-600761
AMPC (biochemical pActivity 6.2) -> WAY-626111
AMPC (biochemical pActivity 6.2) -> WAY-277776
AMPC (biochemical pActivity 6.2) -> WAY-381361
AMPC (biochemical pActivity 6.2) -> WAY-304818
AMPC (biochemical pActivity 6.2) -> WAY-304699
AMPC (biochemical pActivity 6.2) -> WAY-301687
AMPC (biochemical pActivity 6.2) -> WAY-221298
AMPC (biochemical pActivity 6.2) -> PD120783
AMPC (biochemical pActivity 6.2) -> PD120793
AMPC (biochemical pActivity 6.2) -> N-Boc-L-Proline
AMPC (biochemical pActivity 6.2) -> PD197093
AMPC (biochemical pActivity 6.2) -> PD227638
AMPC (biochemical pActivity 6.2) -> PD230869
AMPC (biochemical pActivity 6.2) -> PD231248
AMPC (biochemical pActivity 6.2) -> PD232218
AMPC (biochemical pActivity 6.2) -> PD241259
AMPC (biochemical pActivity 6.2) -> N-Benzyl-4-methoxyphenylacetamide
AMPC (biochemical pActivity 6.2) -> PD245324
AMPC (biochemical pActivity 6.2); ADORA2B (cellular pActivity 5.0); ADORA2A (biochemical pActivity 6.5; cellular pActivity 5.54) -> PD092798
AMPC (biochemical pActivity 6.2); ALDH1A1 (biochemical pActivity 4.4) -> PD229224
AMPC (biochemical pActivity 6.2); ALDH1A1 (biochemical pActivity 4.7); TGR (biochemical pActivity 4.6) -> WAY-332030
AMPC (biochemical pActivity 6.2); ALDH1A1 (biochemical pActivity 4.95); TSHR (biochemical pActivity 4.5) -> WAY-626101
AMPC (biochemical pActivity 6.2); FTL (biochemical pActivity 4.3) -> PD228047
AMPC (biochemical pActivity 6.2); FTL (biochemical pActivity 4.95) -> PD227998
AMPC (biochemical pActivity 6.2); HSD17B10 (biochemical pActivity 4.4) -> WAY-624939
AMPC (biochemical pActivity 6.2); HTT (biochemical pActivity 4.65); TGR (biochemical pActivity 4.4) -> WAY-389175
AMPC (biochemical pActivity 6.2); KDM4E (biochemical pActivity 4.4) -> WAY-346279
AMPC (biochemical pActivity 6.2); LMNA (biochemical pActivity 4.45); KDM4E (biochemical pActivity 4.4) -> WAY-343886
